# DNA clamp loader activity

Organism: Candida albicans SC5314
Source: Gene Ontology annotations
Aspect: molecular function
Evidence codes: IBA biological aspect of ancestor

Facilitating the opening of the ring structure of the PCNA complex, or any of the related sliding clamp complexes, and their closing around the DNA duplex, driven by ATP hydrolysis.

Genes annotated directly: contributes to, IBA (4):
- RFC3 (replication factor C subunit 3)
- RFC4 (replication factor C subunit 4)
- RFC5 (replication factor C subunit 5)
- RFC2 (replication factor C subunit 2)

Identifier: GO:0003689
Synonyms: DNA clamp loading ATPase activity
Parent terms: is a ATP-dependent activity, acting on DNA
